Organism: Homo sapiens
Source: miEAA, miRPathDB GO Biological process mature

microRNAs (7):
- hsa-miR-128-1-5p
- hsa-miR-148a-3p
- hsa-miR-152-3p
- hsa-miR-153-3p
- hsa-miR-200a-3p
- hsa-miR-205-5p
- hsa-miR-885-5p

microRNA set: positive regulation of embryonic development
